# quinone binding

Organism: Escherichia coli K-12
Source: Gene Ontology annotations
Aspect: molecular function
Evidence codes: IDA direct assay; IEA electronic annotation; IPI physical interaction

Binding to a quinone, any member of a class of diketones derivable from aromatic compounds by conversion of two CH groups into CO groups with any necessary rearrangement of double bonds.

Genes annotated directly (1):
- tynA (copper-containing amine oxidase): enables, IDA PMID:1334402; IEA

Genes annotated directly: enables, IEA (7):
gcd, hyfG, hycE, nuoC, hycG, hyfI, nuoB

Complexes and other annotated entities (5):
- DmaABC DMSO reductase complex: enables, IDA PMID:14757221
- Hydrogenase-2 complex: enables, IDA PMID:25368299
- Plasma membrane fumarate reductase complex: enables, IPI PMID:11850430
- Respiratory chain complex I: enables, IDA PMID:18316732
- Trimethylamine-N-oxide reductase TorAC complex: enables, IDA PMID:11056172

Further genes annotated to more specific terms (6):
- cyoB (cytochrome bo3 subunit 1)
- dsbB (protein thiol:quinone oxidoreductase DsbB)
- nuoM (NADH:quinone oxidoreductase subunit M)
- poxB (pyruvate oxidase)
- ratA (ribosome association toxin RatA)
- sdhC (succinate:quinone oxidoreductase, membrane protein SdhC)

Identifier: GO:0048038
Parent terms: is a small molecule binding
Child terms with annotated genes: ubiquinone binding (7)
